Sorex shinto sadonis: curated Gene Ontology annotations
Source: UniProt-GOA
Evidence codes: ISS sequence or structural similarity

mitochondrial inner membrane (cellular component, GO:0005743)
- MT-CYB (Cytochrome b): located in, ISS
